# erythroleukemia

Organism: Homo sapiens
Source: Alliance of Genome Resources disease annotations
Evidence codes: IEP expression pattern

An acute erythroid leukemia characterized by the presence of at least 50% erythroid precursors and at least 20% myeloblasts in the bone marrow.

Associated genes (1):
- GFI1B (growth factor independent 1B transcriptional repressor): marker, IEP PMID:17156408

Identifier: DOID:0080916
Synonyms: Acute Erythroblastic Leukemia; acute erythroblastic leukemias; acute myeloid leukemia, M6; Di Guglielmo's Disease; Di Guglielmo Disease; Di Guglielmos Disease
Parent terms: is a myeloid neoplasm; is a acute erythroid leukemia
